Organism: Homo sapiens
Source: Harmonizome dataset Pathway Commons Protein-Protein Interactions
Set type: interacting protein
Association: protein-protein associations from low-throughput or high-throughput protein-protein interaction data
Measurement: association by data aggregation

Genes (708):
ACOT8, ACTA2, ACTB, ACTBL2, ADRM1, AGK, AGO1, AGO2, AGO3, AHCY, AHCYL2, AHSA1, AIFM1, AKAP8L, ALB, ALDH1B1, ALDH3A2, ALG1, ALYREF, AMOT, AMOTL1, AMPD1, ANAPC1, ANAPC7, ANKHD1,
ANKRD17, AP1G1, AP5Z1, APOBEC3B, ASPH, ASXL1, ASXL2, ATG3, ATG4A, ATG4B, ATG7, ATP1A1, ATP2A2, ATP5F1A, ATP5F1B, ATP5F1C, ATP5MF, ATP5MK, ATP5PO, ATXN10, AURKB, BAG2, BAG3, BAG4, BAP1,
BEND5, BSG, BUB3, C18orf32, C1QBP, CAD, CANX, CAPZB, CARM1, CBX1, CBX3, CBX6, CCDC85C, CCT2, CCT3, CCT4, CCT5, CCT6A, CCT7, CCT8, CDC42EP1, CDIPT, CDK1, CDK2, CEPT1,
CFL1, CHD4, CHTOP, CIRBP, CIZ1, CKB, CLINT1, CLN6, CLPP, CLPX, CLTC, CLTCL1, CNBP, COPA, COPB1, COPG2, CORO1C, COXFA4, CPAP, CPSF6, CSNK2A1, CSNK2A2, CSTA, CSTB, CTPS1,
CUL9, CYB5R3, CYP2C8, DAP3, DARS1, DAZAP1, DDB1, DDB2, DDOST, DDX1, DDX17, DDX20, DDX3X, DDX41, DDX5, DDX6, DENND3, DGAT2L7P, DHX15, DHX8, DHX9, DLAT, DLD, DLG1, DLST,
DNAJA1, DNAJA2, DNAJA4, DNAJB1, DNAJB11, DNAJC10, DNAJC7, DNAJC9, DOCK7, DOK1, DPM1, DSG1, DSP, DYNC1H1, DYNC1LI1, DYNLL1, DYNLL2, ECPAS, EEF1A1, EEF1A2, EEF1B2, EEF1D, EEF1G, EEF2, EFTUD2,
EIF3B, EIF3H, EIF3I, EIF5A, EIF5A2, ELAVL1, ELOC, EMD, ENO1, ENO2, EPRS1, ERH, ERP44, ESYT2, EWSR1, EXOSC2, F8, FAF2, FAM91A1, FANCI, FAR1, FASN, FKBP8, FLG, FLG2,
FLNB, FLNC, FOXK1, FUS, FYCO1, G3BP1, GABARAP, GABARAPL2, GANAB, GAPDH, GART, GATAD2A, GCDH, GCN1, GFAP, GGH, GLO1, GLUD1, GMDS, GMPS, GPI, GRB2, GRWD1, GSTP1, GTF3C1,
GTF3C3, GTF3C5, GTF3C6, H1-0, H1-10, H1-2, H1-4, H1-5, H2BC21, H4C6, HACD3, HADHA, HADHB, HAT1, HAX1, HCFC1, HCFC2, HEATR1, HECW2, HERC2, HIGD1A, HMGB2, HMGB3, HNRNPA0, HNRNPA1,
HNRNPA2B1, HNRNPA3, HNRNPAB, HNRNPC, HNRNPCL1, HNRNPD, HNRNPDL, HNRNPF, HNRNPH1, HNRNPH2, HNRNPH3, HNRNPK, HNRNPL, HNRNPM, HNRNPR, HNRNPU, HNRNPUL1, HNRNPUL2, HSD17B10, HSD17B12, HSP90AA1, HSP90AB1, HSP90AB2P, HSPA1B, HSPA1L,
HSPA4, HSPA4L, HSPA5, HSPA6, HSPA7, HSPA8, HSPA9, HSPB1, HSPBP1, HSPD1, HSPH1, HUWE1, HYOU1, IARS1, IFIH1, IGF2BP1, IL2, ILF2, ILF3, IMMT, IMPDH2, IPO4, IPO5, IPO7, IQCB1,
IQGAP2, IQSEC1, IRF2, IRF2BP1, IRF2BP2, IRF2BPL, IRS4, JUP, KCNH2, KDELR2, KDM1B, KEAP1, KHDRBS1, KHSRP, KLHL12, KPNA2, KRT1, KRT10, KRT13, KRT14, KRT16, KRT2, KRT24, KRT27, KRT5,
KRT71, KRT75, KRT76, KRT77, KRT78, KRT9, KYAT3, LAGE3, LARS1, LETM1, LGALS3BP, LIG3, LIN7A, LIN7C, LONP2, LRRC47, LTV1, LUC7L2, LYPLAL1, LYZ, LZTR1, MAD2L1, MAGED1, MAGED2, MAIP1,
MAP1A, MAP1B, MAP1LC3A, MAP1LC3B, MAP1S, MAP4, MAP7D1, MARS1, MAT2A, MATR3, MBD3, MCCC2, MCM3, MDH2, MGME1, MICOS13, MIF, MLF2, MMP2, MOV10, MPDZ, MPG, MPP7, MRPS11, MRPS14,
MRPS22, MRPS23, MSH2, MSH3, MSH6, MTA1, MTA2, MTAP, MTHFD1, MTHFD1L, MTHFD2, MYCBP2, MYO1B, NAP1L1, NCOA5, NDUFA8, NEDD4L, NEK1, NF2, NFKB1, NIN, NIPSNAP1, NIPSNAP2, NME1, NONO,
NPM1, NSMAF, NUCLEOLIN, NUDT1, NUDT21, NUP205, NUP210, NUP214, NUP88, NUP93, OAT, OGT, OSBPL8, OSGEP, PABPC1, PAICS, PALS1, PARP1, PARP2, PCBP2, PCMT1, PCNA, PDCD6, PDCD6IP, PDHB,
PDIA6, PDXK, PEF1, PEG10, PELO, PFN1, PGRMC1, PHB1, PHB2, PHGDH, PI4KA, PKM, PLEC, PLOD1, PLOD3, POFUT2, POLB, POLDIP2, POLG, POLG2, POLR1C, POLR2E, POLR2H, POLR3A, POLR3B,
POLR3C, POLR3E, POLR3F, PPA1, PPIA, PPM1G, PPP1CC, PPP2CA, PPP2R1A, PPP2R5C, PPP2R5E, PPP3CA, PPP3CB, PPP6C, PPP6R3, PRDX1, PRDX2, PRDX3, PRDX6, PRKAR2A, PRKCI, PRKDC, PRPF38B, PRPF39, PRPF6,
PRPF8, PSMB5, PSMC2, PSMC5, PSMD3, PSME3, PTBP1, PTMA, PURA, RAB1B, RAB7A, RANBP2, RARS1, RASSF1, RASSF5, RBBP6, RBBP7, RBM12B, RBM14, RBM15, RBM15B, RBM22, RBM3, RBM39, RBMX,
RBMXL2, RCBTB1, RCC2, RCN2, RECQL, RFC1, RFC2, RFC3, RFC4, RFC5, RHBDD2, RNPS1, RPL11, RPL12, RPL13, RPL14, RPL17, RPL18, RPL18A, RPL21, RPL22, RPL23, RPL23A, RPL24, RPL29,
RPL3, RPL31, RPL35, RPL38, RPL4, RPL5, RPL6, RPL7, RPL8, RPLP0, RPLP1, RPLP2, RPN1, RPN2, RPS10, RPS11, RPS13, RPS14, RPS15A, RPS16, RPS17, RPS2, RPS20, RPS23, RPS24,
RPS25, RPS26, RPS27, RPS3, RPS4X, RPS6, RPS7, RPS8, RPS9, RPTN, RRP1, RTCB, RUVBL1, RUVBL2, S100A11, S100A9, SAFB, SAFB2, SAMHD1, SCLT1, SCO2, SDF2L1, SDF4, SDHA, SEC22B,
SEC23A, SEC24B, SEC24C, SEC61A1, SEC61B, SERBP1, SET, SF3A1, SF3B3, SFPQ, SHMT1, SLC16A1, SLC1A5, SLC25A1, SLC25A10, SLC25A11, SLC25A12, SLC25A13, SLC25A19, SLC25A21, SLC25A22, SLC25A3, SLC25A33, SLC25A4, SLC25A5,
SLC25A6, SLC2A1, SLC39A7, SLC3A2, SLC7A5, SMARCAL1, SMARCC2, SMC3, SMC4, SNRNP200, SNRPB, SNRPC, SNRPD1, SNRPD3, SNRPE, SNRPF, SNRPG, SOX2, SPTAN1, SPTBN1, SPTLC1, SQSTM1, SRP14, SRP9, SRPRB,
SRPX, SRRM2, SRRT, SRSF1, SRSF10, SRSF2, SRSF3, SRSF4, SRSF7, SRSF9, SSB, SSBP1, SSR1, SSR3, SSR4, ST13P4, STAT1, STAT2, STAT3, STIP1, STK3, STK4, STRBP, STT3A, STUB1,
SUB1, SUMO2, SYNCRIP, TAF15, TARDBP, TARS2, TCP1, TECR, TFAM, TFG, TGM3, THOC2, THOC6, TIA1, TIAL1, TIMM13, TIMM23, TIMM50, TIMMDC1, TMA7, TMED10, TMEM160, TMEM33, TMPO, TNRC6B,
TOMM22, TOMM70, TOP1, TP53, TPR, TRA2A, TRAFD1, TRAP1, TRIM21, TRIM28, TRIM41, TRMT6, TTN, TUBA1A, TUBA1B, TUBA1C, TUBA3C, TUBA4A, TUBB, TUBB1, TUBB2A, TUBB2B, TUBB3, TUBB4A, TUBB4B,
TUBB6, TUFM, TXN, U2AF1, U2AF2, UBA52, UBE2L3, UBE2O, UBE2S, UIMC1, USP7, VCP, VDAC1, VIM, WDR48, WDR6, XPNPEP3, XPO1, XPO5, XPOT, XRCC1, XRCC5, XRCC6, XRN2, YAE1,
YAP1, YBX1, YBX3, YLPM1, ZCCHC8, ZNF207, ZNF326, ZNF638

Set: FOXK2
forkhead box K2. The protein encoded by this gene contains a fork head DNA binding domain. This protein can bind to the purine-rich motifs of the HIV long terminal repeat (LTR), and to the similar purine-rich motif in the interleukin 2 (IL2) promoter. It may be involved in the regulation of viral and cellular promoter elements. [provided by RefSeq, Jul 2008] (NCBI Entrez Gene Database, 3607)
Link: http://www.ncbi.nlm.nih.gov/gene/3607
